# FOS (part 2 of 4)

Organism: Homo sapiens
Source: Harmonizome dataset ENCODE Transcription Factor Targets
Set type: transcription factor
Association: target gene-transcription factor associations by binding of transcription factor near transcription start site of gene
Measurement: transcription factor DNA-binding by ChIP-seq

FBJ murine osteosarcoma viral oncogene homolog. The Fos gene family consists of 4 members: FOS, FOSB, FOSL1, and FOSL2. These genes encode leucine zipper proteins that can dimerize with proteins of the JUN family, thereby forming the transcription factor complex AP-1. As such, the FOS proteins have been implicated as regulators of cell proliferation, differentiation, and transformation. In some cases, expression of the FOS gene has also been associated with apoptotic cell death. [provided by RefSeq, Jul 2008] (NCBI Entrez Gene Database, 2353)

Genes, continued:
CAGE1, SART3, NPBWR1, LOC340017, MBOAT7, LINC00525, ALKBH2, ARMC10, SOCS3, BLOC1S3, CARD8, NSMF, FHIP1B, POFUT1, SNAP29, DAP3, EIF3B, GCNT1, GUSBP2, CCDC66, MAD2L2, INTS5, H4C4, KRTAP20-4, PDGFB,
GPBP1L1, RNF138P1, DCTN2, CDC25A, DMTF1, GNAI3, MGP, AGO1, IKBKB, PSMB8, IL17C, INPP5K, RPL5, ARID4B, EIF1B, MIR4470, FAM185A, BAIAP2, NKAIN2, RAI1, PRICKLE4, PRAMEF4, C17orf100, SH2B1, HK3,
MIR205HG, HMOX1, CFAP126, DDX52, MIR7-3HG, SLC5A11, RFC3, SREK1, SERPING1, ICE2, SLC39A6, DEDD, SEC31B, MAF, COPE, FUT3, FAM13A, BICRAL, PLCD4, ARID3B, CDHR4, RBM41, DEFB133, ASNSD1, HEG1,
SLC38A8, DIDO1, EIF2B5, DCTN5, NFX1, OR9G1, LINC00208, CFLAR-AS1, MIR1178, EMC7, IFI44, PRR4, KCNH1, ROR1, JPH1, TRMT9B, GDE1, SCG2, CMC2, BRPF1, EPB41L2, GINS2, CWC25, AGTR1, PLK4,
PLAA, GDPD4, SAP30BP, LGALS1, SOWAHB, AAMP, PAXBP1-AS1, GABPB2, GNA13, CBX4, PARM1, ERGIC2, MGAT2, ME1, HCG11, SMIM5, KRR1, RNF41, CD1D, CDC42, INTS11, GPR37, PRPSAP1, KLF13, NOL9,
HOXA4, NDUFA5, CCNC, AHSG, LINC00339, ERBB3, LTC4S, PIANP, H2AC17, SNORD51, NBAS, PPP1R1C, LOC100130093, PUS7, DOT1L, FAM186A, HHIP, LOC399815, PRMT9, ENOPH1, DMAC2L, SPATA24, SNORA68, MIR646HG, TENT2,
NKAP, CDK7, CD2BP2, GNL3, COMMD2, LINC00293, HCFC1, S100A10, SMARCA2, GNRHR2, RALA, MT1X, SMPX, CDC42BPA, GLB1L, NRBF2, ERCC5, MLLT10, SH2D1B, C12orf57, FAM24B-CUZD1, GLT8D2, NCBP3, KLHL21, ATP6V1D,
ETFRF1, MRPL58, AHNAK2, SSBP3, JAG2, PAAF1, APBB3, FDFT1, CTBP1, BMF, PTPN11, SDC1, HPF1, OASL, ERCC3, DMTN, CUL2, AGBL5, APPBP2, MBD3, SAT1, DNAJC10, SDHAF1, SMIM45, POLR2M,
FBXL9P, DDX42, GJA8, NOS1AP, PFAS, NKX1-2, P2RX7, MIR3912, OR9G9, RPS6KA5, CD3G, SLC25A1, ISYNA1, SNORA6, PTPN12, RNF138, PA2G4, PHF6, AHSA1, ALMS1, KLHDC3, C3orf18, CPSF7, S100P, SNORD50A,
ATP9A, TAFA1, NCBP1, ALDH3A2, LRRK1, ELP3, SAYSD1, ACAA1, GSG1, RALGAPA2, DKC1, CSKMT, MIR4485, MYC, AKAP17A, MORN2, NFKBID, KLRC4-KLRK1, ADGRF2P, L2HGDH, RBP5, KGD4, FOS, FAM117B, PRELID2,
OCIAD2, JRKL, POU2F3, MAN1A1, RTTN, FERMT1, LOC100507564, NLE1, RAB6A, SLC20A1, MIR4275, LOC100506713, KRIT1, B3GAT3, RBX1, ADPRM, DUS4L, FGF22, ADRA1A, COPS2, MIR4658, MTSS2, GRAMD2B, MIR92A1, LOC283332,
SLC9A1, ADIRF, MARCHF5, GJB3, CDC20B, AP2S1, RBM42, AP1G2, CALB2, CYB5R2, MIR3685, BLOC1S1-RDH5, LINC00526, ARL13B, SACK1H, CHST3, HNRNPAB, APOM, GRHL3, SREBF1, MAPK13, AURKAIP1, MAFF, BRMS1L, PSEN1,
PDF, GABRA6, SHQ1, RNASEH2A, PNCK, BORCS6, HM13, RARS2, MRPS33, MIR4741, ICAM5, LINC02909, BLTP2, MIR9-1, PCF11, EXOSC10, ARL6IP1, ABCB10, COX5B, NFIA, PLEKHF2, MTMR10, NMRAL2P, FEM1C, DEPDC1B,
METAP2, C16orf46, COMMD4, CNPPD1, NKIRAS2, DLEU2, CYBRD1, SSH1, JUNB, SEPHS2, NATD1, SMC4, FPR1, ATP6V1F, PRIMPOL, PTGFR, PROS1, NPRL2, SIDT2, FBXL18, AKR7A2, JOSD1, PTCD3, MIPOL1, PDX1,
GUF1, SNORD36C, GAMT, SAA2, RSF1, DKK4, MIR1207, HDHD5-AS1, AAMDC, DIPK1B, PLEKHO1, SEPTIN11, PIAS4, PDCD10, KCTD3, EVA1C, RASIP1, BTN2A2, MSANTD3, LSM4, SERTAD2, DRAP1, FGF7, GLCCI1, PDE7B,
CNBP, LDB1, FBXO34, LMBR1L, GABARAPL1, PDAP1, NASP, MIR3150B, ARHGAP35, SF3B3, KIF26B, PPM1K, RBM33, CEP68, NAPRT, HNRNPA1, CIBAR1-DT, AHR, PARP4, PPME1, ABCD3, ASAH1, SLAMF7, NOB1, FASN,
LINGO2, CENPW, NIPSNAP2, MIR4726, DTNA, NAGLU, MZB1, HSD17B14, WASHC3, OTULIN, OLFML3, MIR2392, OPTN, DDX39B, DUSP5, MAGI2-AS3, MSANTD1, LINC00114, CTPS1, LIN52, DMXL2, COMMD6, SHMT2, SLC13A1, HTATSF1,
KIAA0513, F5, GAR1, EIF2AK3, DSEL, KPLCE, MALAT1, B3GNT6, MIR222, GABPB1-IT1, LRRC3C, GAD1, SNORD77, MMAA, DNAJC21, RBKS, KCNJ5-AS1, GOLGA5, JMY, CSRP2, PPP1R37, MAZ, CABIN1, PDE7A, SAMD4A,
MYOM3, PTS, RPL21P44, NDUFAF6, MUCL1, LIPN, IL4R, KIAA1549L, POLR3B, BRIP1, CYRIB, SBF2, SLC25A30, QNG1, PLEKHM3, GLB1L2, SEL1L, KANK3, PRMT2IP, R3HCC1, FAM76A, ATXN2, LOC653513, MIR3660, MTERF1,
KLHL28, MUC2, CYB5R5, MTMR14, LSM14A, KLRC2, NPTXR, CEP57L1, PTPN9, KIF11, FYB1, CLEC4E, APMAP, PRL, PLEKHA3, FETUB, ARG2, CIART, GPBAR1, IFT38, PCBD1, ELP4, LOC100507634, PGLS, NANOS1,
LOC100128682, MIR4785, POLR2J4, CAPN14, MYH9, AFAP1-AS1, BLOC1S5-TXNDC5, EFNA1, C1orf35, IFNAR1, GABRA4, NAE1, PLAAT4, LRRC8C, CYTH4, LINC01963, PELI1, MIR4734, CLEC9A, PCDH17, FOXO1, OAZ3, GALNT3, MTCH2, NUFIP2,
CASTOR1, CTBS, SPDL1, HPGD, KDM4D, LMNTD1, LAX1, HECA, PIGL, SPTLC3, NOL6, BBOX1, CSTF2, MIR4651, MID2, SCNN1G, EIF3J, PPIA, ORAI2, ANGPTL4, FAM13C, RBL2, GUCY1B1, LAMP3, SLC27A1,
MOV10, B3GNT3, HABP4, FRAT2, CHTOP, GHDC, KRT6C, ADGRE5, SMG9, CIMAP1C, BORCS7-ASMT, CHLSN, CST6, SEMA6B, LSS, JUN, OR51E2, SNORA40, MSANTD4, PTPN18, PLAUR, CBLL1, SPATA7, IFRD2, ARL6IP5,
PLD1, METRN, KRI1, CHD8, ADAMTS6, PTAFR, KRTAP21-3, ADI1, SHF, C17orf67, LURAP1L, OR13J1, DLX4, GLP1R, NCKAP1, GTF2A2, RAPGEFL1, DKKL1, SMPD1, AEBP2, ERP44, CFAP36, EDN1, KLRC3, ADH4,
KMT2D, COX11, PTDSS1, LRRC56, HIGD2A, CORO7, MPZ, MIR221, LOC729966, EEIG2, LINC00612, GATAD1, PNLIPRP3, PPP1R1B, HOXC6, ANK3, ARPC1A, IFIT1, BMP4, PDIA3P1, MANBA, SLC38A1, ERICH6, MARCHF6, MIR363,
BCAT1, RMND5B, MAN1B1, PRPF40B, ADGRG1, DEXI, CLDN18, CERK, EPB41L4B, HARBI1, KLHDC10, GALK2, PRR14, ELP6, GAPT, EPS8L2, PMEPA1, SPRTN, NDUFAF2, MIR764, INVS, SLC25A3, PYY, ROGDI, EEF1G,
SRSF4, LOC100294362, MIR31, MRGPRD, ELL2, MNT, BEND7, MRPS17, PYGO2, ARMCX5-GPRASP2, RNASE7, RDM1, LINC00479, ADCY5, COL18A1, PVT1, RPA3, ISY1-RAB43, LOXL2, MYOZ2, PPP1R3B, DBI, CDC25C, FEM1B, MRPS25,
SCT, PLRG1, ELOF1, MAGIX, NXT1, GPC2, CRACDL, GGCT, SBDSP1, AMZ2P1, SERBP1, BTLA, FURIN, IMPACT, MAP4K4, DDX25, FAM81A, GON4L, ARFGAP2, PLXNB1, GOLGA8A, CASP8AP2, SETD1A, GGH, FBXO8,
RPL7, C2CD2L, RAB18, MBTPS2, DCLRE1C, MAGI3, EBAG9, SGTA, SIAH2, DSCR9, POR, EPS15L1, DYNC1I2, CCDC3, NOBOX, KBTBD6, INTU, NIP7, GTF2H2C_2, RB1, MRPL12, SLC50A1, RPF2, FDCSP, MIR514B,
SH3GLB1, NADK2, NOSIP, SMIM26, ANKRD18DP, ATP5MF, GEM, ST7-OT4, LOC100506804, BTBD9, NME1, RCE1, CCDC124, PATJ, SNAI3, NAXD, SNORA36C, SNORA5A, B3GALT6, GALT, SIT1, CCRL2, PRPF31, PRIM1, SPOCK1,
LRRC58, MIR3945, NAA20, RNASE1, REM1, DKFZP586I1420, LDLRAP1, AQP6, RPS6KC1, NDE1, IL13RA1, NSG2, PIK3R4, ERI2, LMNB2, CDC45, CHRNA1, ACADSB, CDON, ETF1, LOC646903, ATP1B3, CCDC82, MIR638, MIR3615,
RPL14, RPN1, CARMIL3, EPHA1, CYCS, GLRX3, LOC389247, CTDSP2, DECR1, C19orf25, MIR548C, NUP58, RGS5, AP1B1, SGMS1, S100A14, CCDC90B, DGCR8, MBLAC1, ATRX, NAPB, SPEF1, CYB5R1, NRG2, ATP11B,
PHLDA1, SPATA12, NET1, BST2, PIGT, LOC729970, FAM174A, CDK13, RBM14, CCDC32, LRRC20, NRAD1, PPP3CA-DT, SNAP23, CHD6, RTBDN, SNHG28, EWSR1, STAM2, OPA3, ATF7IP, GPER1, ARHGAP11A, MIR181B2, RPS15,
LRP5L, PACS1, PTK2B, GARIN1B, CSNK1G1, EEF1B2, SIVA1, CTSV, B3GNT5, APOB, MRPL19, C9orf43, RNPC3, HNRNPUL2-BSCL2, ARRB2, PBX1, FUBP3, KPNA6, DAP, PHOSPHO2-KLHL23, NSFL1C, HSPBAP1, METTL3, MIR936, HAPSTR1,
AGBL3, C1orf226, CCDC169-SOHLH2, BMP5, SERPINE1, FCRLB, DNTTIP1, COX5A, SKI, BTF3, SLC10A2, DDX46, ANKRD13A, ANO4, HCFC2, MAOB, TSLIG3B, OCRL, MIR648, LOC284865, RNF217-AS1, PPP2CA, NLRC5, KPTN, LINC01588,
HS3ST1, PDCD6, RHOF, MAP3K13, KCNMB3, MIR4290, SLC38A6, HMSD, RHOT1, HSP90B1, LAMP1, CHCHD5, SETD1B, RAB3IP, KLRK1, POP1, PEX26, MDFIC, CLPSL2, AAA1, MIR4273, LINC00515, RIPOR1, SLC25A53, SLC25A19,
SAP130, KCNJ6, FAM53B, PGM1, EWSAT1, CCDC162P, PDP1, LINC00460, MAP2K2, POLR3A, ADGRE1, CEP164, CENPM, KLHL29, OR9A4, DCLRE1B, RPS28, SPATA6L, RPL10A, SIRAL2, CCDC22, DLG1, FBXO4, FAM120B, CLIP1,
FAXDC2, FGFBP1, HMGN2P46, POMP, DBT, ANAPC13, FMN1, MPC1, FSCN1, NUMB, RDH16, POLE3, SOAT1, IL13, MPZL3, IREB2, PALS1, MAPK9, GAA, HMBOX1, KIAA0232, HSPE1-MOB4, NEBL, PROKR1, FAM217B,
RPF1, ANKHD1, PHYKPL, SNRNP70, EXT1, ESAM, BMAL1, AKAP8L, NUDT16L1, POLE2, GPR150, POLR1G, HDAC11, LIN9, LINC00184, HSD17B7, HNRNPA1P10, ETAA1, NAB2, PLA2G4F, COMT, KRT24, GIMAP4, MIR4505, B4GALT7,
NELFB, LOC100288911, ARHGEF5, HARS1, ELOVL6, COX16, NTHL1, SIRT5, ARHGAP31, C7orf57, CLSTN1, NKTR, PRDM2, PCDHGC3, KCTD6, HEY2, FANCD2, LEFTY1, SNORA50C, FAM220A, LOC283194, MIR143, MIR3153, SPPL2B, KIAA0040,
MXD1, BLMH, AHCYL1, SAMD12, DSN1, MTRES1, SFMBT2, SNORD27, EFCAB13, PNO1, OAZ1, PTGES3, SLC44A1, MON1A, FSD1L, MDM4, MFSD1, AP4B1, MIR4278, AVEN, GBE1, MIR4451, SLC24A4, OAF, DICER1-AS1,
LOC100287944, GFPT1, ATG9A, RUSC1-AS1, PPP4R1L, CAMSAP1, PLEKHA1, C6orf52, NUP205, LPIN3, MIR4727, CALM1, SLC39A13, MPZL2, EBF1, NAA80, SNORD35A, MTRF1L, OR5B3, CASK, GNB4, PSMD6, CREB3L4, SDHAF3, PDPN,
RARB, GJA1, FBXO28, ARRDC3, BRMS1, LRRC28, NUP210P1, DDOST, MTF2, STAG2, CTXN3, DHX34, INSL4, SP3, MTMR9, RGMB, RAB27B, RAET1G, SCAF11, ARFGEF2, RPGR, BSCL2, FAM184A, CASC2, BBC3,
PGAM1, NCR3LG1, SELENOI, PLEKHJ1, CISD1, BASP1-AS1, RNF25, GORASP2, HNRNPLL, LINC00471, MBTPS1, PCSK5, SPRYD4, ABLIM1, PPFIBP2, MRPL30, RBBP8, ARID1B, NDUFV3, ME2, SH2D3C, MYL10, RIC8A, C18orf54, PDPR,
SENP5, CBX8, RP1L1, MTFR2, G3BP2, MIR3151, RNF151, COLCA1, DPH2, MIR3175, RELCH, ABCF3, LMCD1, IQGAP3, FSBP, DIXDC1, PTP4A2, FBXL19, RPL7A, PARP6, NEK2, CKM, EEF1D, NCAPG, SLC25A20,
PLS1, MRPL27, MTMR6, GBP3, PRKAR1B, SAMD9L, CD37, ODR4, OXSM, PIP4K2A, PINK1, H1-1, LRRC36, PAK1, SHROOM2, HMGN2, SRP72, BHLHE41, RFC4, ATP5F1E, EIF2S3, NFS1, FRG1, PRR12, RNF166,
FJX1, GABPA, ILDR2, PGK1, GPRC5B, PHETA1, NUDT7, PMS2P4, SCARNA14, SMARCA4, NRM, ASB7, ROS1, PDPK1, NR4A2, FKTN, PHF21A, RMDN3, MUTYH, LRATD1, NDUFB1, SMPD4, GJD2, RND2, MYOM1,
RRP8, HDGFL3, CHST11, CLIP4, AIRIM, RHEX, MIR3622B, RGS2, GBA1LP, KLHL22, GMNN, EPHB2, SRP9, KCNG3, DGLUCY, DDX21, AKR1B1, CATSPERG, SLC25A37, SMTN, CDC42EP3, SLC51B, EXOSC4, SETD5, POP5,
ESRG, ZNF22-AS1, SLFN13, ASB9P1, ABCE1, ARHGAP1, CCDC68, PLPP6, CENPH, CEP44, PRPF6, SETD2, LSR, MED15, LCN8, IGSF22, AIMP1, GPR85, ANKRD16, MIR4426, SLC19A1, GIT1, AEN, COG8, FASTKD5,
ACAD9, FAM225A, DNMT1, FN1, RANGAP1, GNA12, LINC00102, PRKD1, PCMTD1, DAW1, FXYD3, FARS2, KTN1-AS1, OR4C45, MIR572, NCDN, GBP6, HAS2, LINC00518, PCNA-AS1, GPAA1, MAFG-AS1, SEC24C, PCBD2, DDB1,
DUT, NIPAL4, FHIP1A, ADA, PI16, KATNB1, MYO5B, PAFAH1B1, ASXL2, ARMC5, ENO1-AS1, PHF7, HOXD10, MPHOSPH8, IMP4, LINC03033, ATG101, KYAT3, MIR4434, RAB8A, RHBDD2, RRM1, PPP2R5E, C1orf50, PLCH1,
PSMC3IP, EPS8L3, BAIAP2L1, GNMT, ARHGAP5, CRYZL1, CXXC1P1, ORAI1, CSMD3, GTF2H2C, LIMA1, CLTB, CD46, PWWP2B, LOC100507156, AK3, RMRP, SATL1, MAPDA, MAP3K10, GPR157, CNRIP1, OR51S1, MIR3684, DTL,
PLCD1, REEP4, SLC35E2B, ARGFX, CENPQ, SPIRE1, NKX3-2, DBP, MIR4678, CAMSAP3, MIR107, METAP1, BCL2A1, ELAC1, NEK1, ATP6V1H, PLSCR3, CNP, SDHB, ING1, MIR2052, SBNO2, SNORA36A, SLC6A17, ADGRA3,
CNPY3, CMC1, MSMO1, FABP5P3, NDFIP2, MICAL3, MIR4738, H4C1, NSUN3, SNORD114-25, ALKBH7, DENND4A, SLC49A4, PTPRH, IRX3, FBXO9, SSH2, NDUFA3, SDHAP1, LTB4R, SEH1L, H3C8, COL8A1, MT1JP, DPH3P1,
NFKBIZ, IL22RA1, CUTC, OSTM1, ANKRD11, MDH1B, IKZF2, CRYGC, MYADML2, PHRF1, PLEKHB2, NSMCE2, FCF1, FAIM, HAX1, SOX9, PHF20L1, DDX12P, NRIP1, KRTAP10-4, LOC374443, CFAP43, ST20-MTHFS, RECK, C17orf107,
RIOK3, OR52E2, FOSB, RNF150, KCNK15, MIR1204, SNORD114-7, IL17RC, RNF103, BRCC3, RUFY1, ADGRE2, PDCD6IP, CDH2, SRSF5, GNG12, ESPN, FZD6, CASD1, RRP1B, MS4A6E, EXOSC3, ADAMTSL1, NF1, MIR4453,
EIF2S2, MRPL20, CCL27, CPT2, EID1, CASC3, HEBP1, NCRUPAR, OR5H2, MRPL39, PMF1-BGLAP, ENTPD2, DAND5, GIN1, SERINC1, HAUS6, PPP2R3C, ACE, LGALS8-AS1, GCFC2, INTS7, MTO1, MPLKIP, SLC35C1, METTL21A,
ATAD3A, LDHAL6A, NCF4, NSUN5, DCUN1D5, CCDC117, ELAVL2, SMIM15, NFE2L3, NMD3, NDUFC2, MIR575, LOC100507217, HBP1, GNB1, CDKN3, DNAJB1, NEK7, IFNGR2, LOC100131289, NRF1, SMYD5, SMARCAL1, SPINK14, HSPE1,
HELZ, EP300, MTBP, SCNM1, SMARCD2, DNAAF2, GNG5, PITRM1, GDPD3, SLC27A3, LSMEM1, COPB2, CCND1, LOC441455, ADM, C22orf39, FAM86C2P, EIF3D, RPSA2, HMGB1, LOC100507600, FAU, SPG7, RPL39, RAD54L2,
PDK4, MRE11, MIR4795, LUZP6, LOC284837, PAFAH1B2, OSTF1, EEF2, RAPH1, SMARCC1, ST3GAL2, HSD17B4, PRRG1, RBM5-AS1, CDCA5, CDCA7L, RALGDS, PGS1, LOC100128993, GRIK4, KLKP1, REST, LENG1, CLP1, OST4,
PSD, RETREG3, RAMAC, DHRS3, FBXO15, MTA3, MAP3K5, SPAG5-AS1, KLRC1, OSBPL1A, MAFB, ATP8B2, POLR3D, MGC45800, CPSF3, IL10RA, DENR, MYO5A, S100A7, ANXA2R, ACSL4, ABCA11P, NEK11, API5, DEPP1,
SPOUT1, BTN3A3, ESS2, FADD, SLF1, CCK, RUBCN, CD38, PUM3, PLCG2, DTYMK, NAP1L4, DLGAP5, ACY3, FOXN1, IL12B, FBXO30, CACNA1G, RAB7A, GOT1, PI3, SNHG7, SLC7A6, POMT1, BBS1,
ALDH18A1, DGKE, ITSN2, SST, CDK16, LNPK, MSH3, MIR21, FH, PLEKHA8, NUP107, MIR2110, CYB561A3, NCOA6, RETREG2, CXorf58, KRTAP4-8, HIRIP3, ARHGDIA, DCTPP1, RBAK, CABYR, SLC22A15, MTHFD1, RLIM,
LRRC8B, FBXO5, IL15RA, CSTF3, KAT8, BTG3, PLEKHS1, IDNK, COMTD1, ABCA5, MIR1297, HNRNPR, INSM2, EVI2B, DEAF1, MAST4, PCK2, LRRIQ3, GALNT12, SFXN2, LINC01121, FPGT-TNNI3K, MIR4262, RAD21-AS1, RNF122,
CENPO, RBPMS, GNG11, BAG1, PPP4R3B, PDK2, KLHL2, ATP2A1, BICDL1, RXRA, DUSP22, FUT6, NEURL1B, SLC11A1, CPSF1, FOLR3, DNM3OS, NDUFA13, KIF4A, JMJD6, POLD3, MED13, ANKRD33, DRC12, LRRC49,
SNORA71E, CLHC1, MIR4520-2, SPACDR, BTBD1, KLC1, MED6, PFKM, AP2M1, MYBL1, RPA2, FRMPD2, SPIN4, SNORD12, IZUMO4, MRPS16, HIF1A, NAT2, LOC440600, MIR3648-1, SLC6A9, PSMB3, EVI5L, AHI1-DT, EBP,
EID2B, LOC1720, LRRFIP2, CILK1, LACTB2, QTRT2, NMRAL1, CCT6A3P, APTX, C9orf40, CDC42EP4, POP4, C3orf52, RASD1, MTMR12, SLC16A6, PRKRA, FAM174C, MIR541, CHMP3, MAP1LC3B2, GNA15, GRPR, SLC35A3, CCDC122,
AMD1, ATP6V0D2, CAV2, CSAD, AHCYL2, RPS15A, CD70, CLDN25, SGPP1, SNRPD1, MKNK2, KIR3DL1, RYBP, CLPSL1, JADE1, MESD, PBX3, DOP1B, CFL2, MIR548I1, ENTPD6, APOL2, RSRP1, AMT, COA4,
FST, KRT79, SMURF2, CWC15, SRPX, ANXA1, PDLIM4, CBLB, SEC23B, PTP4A1, LPCAT3, SERPINB2, DLG4, RAB9BP1, PDHB, CFAP299, ACTBL2, NHLRC2, QPCTL, LINC01590, MOB1A, KCNK1, PLCXD1, SNORD74, CDKN2D,
CGB8, ENO3, SNORD124, FYB2, SOX12, MIR30B, KRTAP13-2, KRT17, BABAM2, MAP3K7, DNAH6, NUFIP1, ERLIN2, MSMP, BCL6, OTUD1, CCNI, DDX51, CHAC1, DCPH1, NR2F2, OSBPL7, HADH, ATP6V1G3, CEACAM20,
IMPA2, SPATS2L, BCAS3, SIRT6, SNORA78, MRPS18C, TAFA2, MCM3, MIEF1, KIAA0408, ENOX2, FAP, PECAM1, F2R, CPVL, HYCC1, RPL35A, BCAR3, PGM2L1, CMAHP, DVL3, SNX9, SPHK2, KLHL4, ITPKB,
SNORA80B, NUDT13, AP3M2, SLC61A1, SNORA49, SCARNA13, DENND1A, LPP-AS2, ICAM1, EDEM3, RNU12, FAAH2, HNRNPUL1, RASA2, GUCA1C, CD58, CFAP68, MYL1, SEC23A, MIR4289, PTPRM, BOLA3, CHI3L2, RBM5, CCDC59,
SLMO2-ATP5E, NIPSNAP3A, MYCBP2, AMMECR1L, CPNE2, LOC100505658, SCO2, ADGRL1, ECE1, NOP10, KIF23, MIR375, KRTAP12-1, DLAT, SMIM24, ALG8, ERMARD, SMC1A, ESYT3, MIR451B, SNAPC3, CTBP1-DT, DHRS12, ATG9B, IGFL4,
MRPL11, COQ7, LOC643802, TSLIG3C, ADAMTS3, NFYA, CLN8, CNOT7, FAM193B, OSBPL6, EED, MPP1, PAF1, RCC2, SORBS1, MLYCD, SRGN, BCL2L11, E2F3, CHD7, PSMG2, CRKL, PAK6, HNRNPL, SERTAD4-AS1,
MSRB1, PLAGL2, MCEE, LOC148709, EOLA1, CTF1, PDSS2, SPRR2D, STARD10, HIPK2, ANKMY2, RAN, HCG18, RPAIN, REL, KLK6, MAP2, CD151, MCFD2, LCMT2, ABHD14A, LTB4R2, ARHGAP23, IFI44L, ABCA4,
MTMR3, LINC01148, DBNL, DYNC2LI1, LAYN, ADAMTS1, MIR3688-1, MIR4781, CCDC71L, AASS, RAB3D, CTNNBIP1, SNHG15, NOA1, BDH2, C1QL4, OPA1, MIR2681, DNAH11, RPS6KA3, MAK, PPID, SNRK, MYO9A, ELAC2,
MSANTD2, C18orf32, GINS4, NDUFB2, PTGES2, ADRM1, INF2, PAXX, LOC100507537, RSPH3, KRT80, CLDN7, SIRT7, CAVIN3, SNORD79, EIF5, AKR1D1, CIT, PDIA5, LINC02210, GPR39, DNTTIP2, EGR2, RIBC1, AMIGO2,
LAMTOR4, FBXO44, BRIX1, GPHA2, ARHGAP29, MIR4462, RASGRF2, MAK16, CAMSAP2, DDX19B, ITFG2, NUDT3, CCDC28A, PCDH9, CLK2, LOC100505978, AXIN1, SFXN5, EDA, DNMT3A, PSMD2, RAB40C, PDE6D, OR2F1, PITPNM3,
MIR4694, SPRR4, RASSF7, F11R, PRSS22, PER3, SNORD76, RPL29P2, DCAF11, SAT2, MIR3198-2, TMT1A, DPCD, EVI5, AKAP1, MGC27382, POLRMT, SF3A1, SLC6A12, SNORD114-14, POLM, ASCC1, MIR4764, CCDC127, SET,
SCAMP3, DDIT3, EMSY, CARS2, PCNX4, GPRASP3, PBDC1, PPP4R3A, APLN, SETD9, MAP3K8, DUSP28, BAG3, RAB20, CLPX, SMIM19, CDC7, COQ2, NUDT16, FKBP5, PRELID3A, LARGE1, MED30, MIR664A, SNORD114-19,
SEC24B-AS1, KIAA1958, SNORD114-15, MTF1, NETO2, ATP5F1C, ACOT13, EPHA4, NQO1, NALCN, SMR3A, RASSF10, KRTAP19-3, SPTBN5, GBP5, RBM28, PDE8A, CITED4, PPM1L, HR, SFT2D2, ALKBH6, PRG4, PARP11, DNM1,
ALDH6A1, ARF6, CSNK1E, DGKA, KIF14, LOC100288846, AHSA2P, SLC25A4, GCC2, DDX17, MVK, ALYREF, ICA1, RPP30, DSTN, ERLIN1, C3orf70, LOC100132111, AFMID, SNORD38B, COTL1, NFATC3, PVR, NADK, NARS1,
SPRED2, MIR19B1, HMGCL, MIR103B2, PLXNB2, NFATC2IP, RLIG1, SPRR2B, AGO2, AP5Z1, MGC16275, IGSF9, EXOSC9, PEBP1, SLPI, BCL9, SS18L1, MIR4443, MIR3197, BRINP2, RNF185, PDXP, NOP58, RBM3, COL1A1,
RRM2, IGSF9B, AKAP13, MAST1, CLN6, NEK9, DOCK4, SLC7A5P2, NKRF, LOC100507389, GFAP, SSX1, SLC35A4, BNIP3L, NUP188, JARID2, IL13RA2, KLHDC8A, SNX22, MIR27A, BNIP2, ARRDC1, CYB561, FICD, EPN3,
IFI27L1, KRTAP12-3, MRPL16, PRDX1, CASP6, FGFR1OP2, FAM131C, MIR4523, LIMK2, PPP1R21, MYO1F, RPS29, H3C6, BKGD, SMUG1, DHRS4-AS1, ACMSD, PLXNB3, METTL2B, ARL2-SNX15, ENDOG, CACNA1I, PNPLA6, EGLN3, DNMBP,
PANX1, DIRAS1, AGPAT1, MBD4, SMCR8, ENPP5, MIR548O2, KIF16B, PCMT1, SBDS, FAM43A, OTUD5, DHX40, MAJIN, CD101, STAR, LRRC8A, SERPINB5, DPY19L3, LINC02915, NSMCE3, CCR3, CA7, LINC02167, LMNTD2,
CA14, MAT1A, MYH14, ATP6V1G2, MIR193A, CRIP2, DDX28, GH2, YJU2, CDV3, PIK3R1, MIR199A2, PGAP3, PBX2, CORO6, MALT1, KDM4B, SNX3, DHX36, C9orf163, LOC653653, GSDMD, SLC25A46, RBM47, EREG,
RASA1, ARL6IP6, SASH1, CDC42SE1, ITGB1BP1, SNORD49A, LOC100288069, SNORD81, ACBD3, EHBP1L1, BCL11B, GPR20, CCDC63, ACBD5, LOC91450, PLEKHG3, SNIP1, MAPK8IP3, MRTFA, SIAH1, PID1, FLII, PLK3, MPP4, KRTAP19-7,
CENPE, PRSS23, PSMD13, PSMD11, ACAD11, PRDM1, ANKRA2, ESRRA, GLA, SMIM12, ORMDL2, NFIL3, CTSA, KRCC1, SLC35F6, FDXACB1, SLC25A39, GTF2B, IFTAP, ACAT1, NCKAP5, IGF2BP2-AS1, GPR108, RRP1, MIR132,
GJC2, C1S, MESP2, MAP3K9, ANKHD1-EIF4EBP3, LOC100289495, GALM, ATP6V1C1, MANSC4, SIX4, LONRF3, NEK8, GARS1, MYCBP, CASZ1, PPT1, FUT8, NFKB1, COX14, PTEN, ESD, MIR3620, DCPS, NR1I3, KLHL20,
STUM, MICU2, LCE1F, C15orf61, EGFL7, CUEDC1, HES2, MIR505, GDNF, CIAO1, CNTROB, CD180, SEC22B, FLJ37035, ATP8A1, SNTB2, ANGEL2, NCEH1, RPL19, RAB22A, LXN, BIRC3, MIR1538, RANBP3L, FBN2,
KCTD12, MIR4461, LAMTOR5, GNAZ, ATP1B1, FUZ, MIR1288, PARD6A, ETNK2, C20orf141, KNOP1, MIR4514, SNAR-E, LOC283693, CXCL11, RBM45, RC3H2, FDPS, SKIL, KIF6, SPRY2, MUL1, KPNA3, SINHCAF, MIMS2,
SPATA21, ACAP2, CERS5, ARAF, FBXW8, MINDY2, RPL37, OR7A10, LRRC32, HSBP1, GRK3, PRC1, SCLY, OR4D6, PRMT1, SCARNA18, CAPN1, EGLN1, MAPK14, MTHFR, BPNT1, RAB12, ACTN4, CD3D, GPR62,
IER5L, KIF2C, RNF19A, KIF20B, KBTBD3, PEX19, RAB2A, RUBCNL, RBBP5, NOC3L, PLGRKT, ASB6, PREB, PSEN2, SOCS4, BMPR1A, CLCC1, MAP4, HSPA6, FXYD2, LMAN2L, RUVBL1, OR56A1, ENTPD3, ITGB4,
MIR4732, SLC46A3, LY6E-DT, CC2D1B, P2RX6, SON, CDKL1, APOC1, CPXCR1, CCDC14, IPO7, RPIA, EDEM1, CFAP263, PNP, MPND, LINC00652, AMPH, STN1, CSRP3, RAD50, AURKB, CYTOR, CHRNA6, CCDC85C,
BPGM, CGB5, PPP5C, RSL1D1, FKBP9, DNLZ, RPL13, MIR573, LINC01621, MIR4261, NDUFA10, MLLT3, LRTOMT, DEFB4B, IMPDH2, H3-3A, RRAGA, HOTAIRM1, LOXL1, ID4, ATG2B, SPARCL1, LOC728730, CDK6, OIP5,
CHD9, LCE3E, CELF2, CCNB1, FZD8, LAMB1, MPP3, PMCH, HDDC3, RUSF1, DHCR24, METTL23, RND1, PRRC1, GPCPD1, IPO8, RAP2A, NUP43, PSMB4, GRPEL2, ADSL, DDX10, CRYAB, FAM219A, IK,
SLC25A28, BDP1, DBIL5P, CD59, GPRC5C, KCNH3, DARS1, SHLD1, POLDIP2, ETS2, CSRNP2, MIR4724, PIK3IP1, SPTSSB, LGI2, RNASE6, MPG, NPTX1, SNORD80, SCAI, TMEM250, ECPAS, GPBP1, NKX2-5, EEIG1,
SOCS1, SAR1A, SH3RF1, CDC40, P2RY8, PIGW, AQR, MRC2, CDC73, NDUFC2-KCTD14, PGAP2, MYL12B, OVGP1, VPS26C, LINC00229, SSBP1, MAML1, RNF125, GCNT2, CYP4Z1, LGR5, KIAA0825, PAPOLA, PCLAF, MIEF2,
MARS1, NTRK1, MOB3A, HMGB3, ABHD8, MRPS18A, LRCH1, FAHD2A, IL15, SCML4, RASSF9, BEND6, CDK5RAP3, HHLA2, NDUFAB1, NSMAF, RNU4ATAC, HBS1L, GALNT10, PEMT, ERCC1, C19orf53, C22orf46P, ARHGEF1, PSMD7,
C12orf42, EIF4A3, RAB33A, METTL15, ARFRP1, KLK9, MIR548AC, KBTBD8, CNKSR3, CCDC159, NUF2, SACM1L, ISG20L2, MIR4676, MAP2K7, ADAMTS5, CREB3L2, S1PR3, SKA1, CMTM8, ENO1, SLC31A2, BTG4, RAD51AP1, ALDH1L1,
ANKEF1, LOC100287036, NDUFS3, SEC61A2, PDIA4, KIF15, ATP10D, RIBC2, EI24, S1PR1, NR4A3, CHORDC1, FOXP1, PPCDC, MRPS21, PIGF, NOL7, CYP3A5, DHX33, IER2, DCP2, LEPROTL1, GNG3, GRN, OTUB1,
ASB1, NCKAP5L, C18orf63, ORC3, ARPC2, PMVK, HGSNAT, C12orf43, ILRUN, HS3ST2, RRP7A, SLC35A5, CZIB, NOTCH2NLA, CETN3, SCAMP1, EHD1, SFTPC, CCDC69, ABAT, ABCC11, PACRGL, EEF1AKMT2, SNORD126, NUMBL,
PRR16, NEU1, ELMO2, POGZ, DNAJC15, FCHO2, IQCK, MPV17L2, LTN1, COX10, SIGLEC15, ANGPTL7, ACSL1, PRKAR2B, PNPO, C8orf74, SPPL3, ATP2A2, CFH, C3AR1, FPGS, MRPS22, MIS18A, ATXN7L1, DCAKD,
SNORA71D, QRICH1, LZTS2, SLC67A1-AS, CLCF1, GALNT18, RANBP10, PKIB, AK8, JPH2, SSR1, SPCS3, ELOVL4, SNORD114-5, MARF1, SNRNP25, PSMD3, FRK, ALG5, MED23, MRPS10, PIGU, CYB5A, MYO1D, MIR3960,
CCNT1, GPRIN1, MAP4K1, LIAS, MAPKAP1, FSIP1, EIF4EBP2, FGF14-IT1, EXOC6B, CRYZ, LOC729950, KMO, CEP104, AZIN1, MAMSTR, SEC11A, ACAT2, HYCC2, KDM8, BRCA2, IL1B, CDK14, SLBP, SLFN5, LINC02902,
KLHL24, DYNC1H1, RBM17, HSDL1, PLAAT3, ARSL, PDIA6, KICS2, ARFGAP1, MRPL3, COL1A2, PNMA1, PYGB, PLTP, P2RY1, SLC10A3, RALY, FSTL3, SMC6, CEACAM6, MBOAT1, KIR2DL3, ANKRD54, FLNC, RIMOC1,
PDCD1LG2, LARP1B, PCM1, MAB21L4, FBXL14, REV3L, MIR1206, FOXO3, SMARCC2, LOXL4, CCSER2, KRT7, SLC2A1, POU2F1, KDM6B, MEPE, L3MBTL1, KLF12, IL4I1, HACD2, SLC25A26, B3GALNT1, MIR4287, MIR210HG, ATG2A,
SNHG29, RADX, CSTPP1, ISOC2, RWDD1, CHCHD7, CIC, CLCA1, BATF2, PDE4A, ALDH3B1, MTM1, CNIH4, RPS24, MIR7-3, MRPS11, C5orf24, DOLK, GFOD1, MIR548H4, CHRM4, CORO2A, KCNJ16, C4orf36, NR3C1,
RPL27, SMPD3, PSMD12, EHD3, RAPGEF3, LOC100130987, HLA-L, ESCO2, ZFTA, LYRM4, PER1, MIR632, FAM50A, SEZ6L2, LINC00574, NDUFB10, CLEC14A, MIR4327, SRSF6, GMDS, BBOF1, MTRFR, MIR18A, MIR16-2, CHRNB2

Link: http://www.ncbi.nlm.nih.gov/gene/2353
